Organism: Sus scrofa
Source: Gene Ontology annotations
Aspect: molecular function
Evidence codes: IBA biological aspect of ancestor; IEA electronic annotation

Genes annotated directly (2):
- CHD3 (chromodomain helicase DNA binding protein 3): enables, IBA; IEA
- SRCAP (Snf2 related CREBBP activator protein): contributes to, IEA | enables, IEA

Genes annotated directly: enables, IEA (17):
- ARID1A (AT-rich interaction domain 1A)
- ARID2 (AT-rich interaction domain 2)
- ATRX
- CECR2 (CECR2 histone acetyl-lysine reader)
- CHD1L (chromodomain helicase DNA binding protein 1 like)
- HLTF (helicase like transcription factor)
- INO80 (INO80 complex ATPase subunit)
- MORC2 (MORC family CW-type zinc finger 2)
- SMARCA4 (SWI/SNF related, matrix associated, actin dependent regulator of chromatin, subfamily a, member 4)
- SMARCA5 (SWI/SNF related, matrix associated, actin dependent regulator of chromatin, subfamily a, member 5)
- SMARCAD1 (SWI/SNF-related, matrix-associated actin-dependent regulator of chromatin, subfamily a, containing DEAD/H box 1)
- SMARCB1 (SWI/SNF related, matrix associated, actin dependent regulator of chromatin, subfamily b, member 1)
- SMARCC1 (SWI/SNF related, matrix associated, actin dependent regulator of chromatin subfamily c member 1)
- SMARCD1 (SWI/SNF related, matrix associated, actin dependent regulator of chromatin, subfamily d, member 1)
- SMARCD2 (SWI/SNF related, matrix associated, actin dependent regulator of chromatin, subfamily d, member 2)
- SMARCD3 (SWI/SNF related, matrix associated, actin dependent regulator of chromatin, subfamily d, member 3)
- SMARCE1 (SWI/SNF related, matrix associated, actin dependent regulator of chromatin, subfamily e, member 1)

Genes annotated directly: enables, IBA (6):
- CHD2 (chromodomain helicase DNA binding protein 2)
- CHD7 (chromodomain helicase DNA binding protein 7)
- CHD6 (chromodomain helicase DNA binding protein 6)
- HELLS (helicase, lymphoid specific)
- CHD5 (chromodomain helicase DNA binding protein 5)
- RAD54L2 (RAD54 like 2)

Further genes annotated to more specific terms (4):
MYD88, DAXX, RSF1, SMARCA1

GO term: ATP-dependent chromatin remodeler activity
An activity, driven by ATP hydrolysis, that modulates the contacts between histones and DNA, resulting in a change in chromosome architecture within the nucleosomal array, leading to chromatin remodeling.
Identifier: GO:0140658
Synonyms: ATP hydrolysis-dependent chromatin remodeler activity; ATP-dependent chromatin remodeller activity; ATPase-dependent chromatin remodeler activity
Parent terms: is a ATP-dependent activity, acting on DNA
Child terms with annotated genes: ATP-dependent histone chaperone activity (3); histone octamer slider activity (5)
